Organism: Caenorhabditis elegans
Source: Gene Ontology annotations
Aspect: biological process
Evidence codes: IBA biological aspect of ancestor; IEA electronic annotation

Genes annotated directly (2):
- exos-1 (Exosome complex component CSL4 homolog): involved in, IBA
- pelo-1 (Protein pelota homolog): involved in, IEA

GO term: nuclear-transcribed mRNA catabolic process, non-stop decay
The chemical reactions and pathways resulting in the breakdown of the transcript body of a nuclear-transcribed mRNA that is lacking a stop codon.
Identifier: GO:0070481
Synonyms: non-stop decay; non-stop mRNA decay; nonstop mRNA decay; nuclear-transcribed mRNA breakdown, non-stop decay; nuclear-transcribed mRNA catabolism, non-stop decay; nuclear-transcribed mRNA degradation, non-stop decay
Parent terms: is a nuclear-transcribed mRNA catabolic process
